# cd40activated

Organism: Homo sapiens
Source: Harmonizome dataset GeneRIF Biological Term Annotations
Set type: biological term
Association: gene-biological term associations from literature-supported statements describing functions of genes
Measurement: association by literature curation

Genes (9):
TLR5, ERCC1, BSG, PMPCB, PNPT1, CD40, HMMR, FASLG, TNFSF10
